Organism: Drosophila melanogaster
Source: FlyBase phenotype annotations (phenotypic class, or the anatomical structure affected)

Genes whose perturbation gives this phenotype (1):
- nub (nubbin): nub<2> PMID:17220884

Phenotype: adult antennal lobe projection neuron VA2 adPN
Adult uniglomerular antennal lobe projection neuron from the ad neuroblast lineage with dendrites that mainly innervate antennal lobe glomerulus VA2. It is born from the 14th division of neuroblast ALad1 during embryogenesis (Yu et al., 2010). There is one of these per hemisphere, it fasciculates with the medial antennal lobe tract and it is cholinergic (Bates et al., 2020).
Identifier: FBbt:00067352
Synonyms: VA2 adPN; VA2_adPN
Parent terms: is a persistent antennal lobe projection neuron; is a adult olfactory projection neuron; is a antennal lobe projection neuron to mushroom body; is a adult antennal lobe projection neuron to lateral horn; is a adult cholinergic neuron; is a adult uniglomerular antennal lobe projection neuron adPN
